Organism: Homo sapiens
Source: Probes & Drugs

Targets (6):
- AKT1 (AKT serine/threonine kinase 1): inhibitor; biochemical pActivity 5.51
- BTK (Bruton tyrosine kinase): inhibitor
- CYTH3 (cytohesin 3): biochemical pActivity 7.0
- INPPL1 (inositol polyphosphate phosphatase like 1): biochemical pActivity 5.64
- ITPKA (inositol-trisphosphate 3-kinase A): biochemical pActivity 4.56
- ITPR3 (inositol 1,4,5-trisphosphate receptor type 3): biochemical pActivity 8.54

Compound: Inositol 1,3,4,5-Tetrakisphosphate
